Organism: Homo sapiens
Source: DisGeNET, all sources
Class: Finding

Score 0.1 to 0.3 (30):
ERCC8, CTBP1, GATA3, IGF1, LETM1, KMT2A, POU1F1, RAD21, RPL10, RYR1, TP53, TSHB, WFS1, WHCR, NSD2, SMC1A, SMC3, EMG1, CPLX1, SHPK, NIPBL, GMNN, NIN, FGFRL1, SETD5,
HDAC8, GNPTAB, ASXL3, LHX4, TBC1D20

Disease: Severe postnatal growth retardation
UMLS: C1857641
